GO term: enterobactin transport
Species: Pseudomonas aeruginosa PAO1
Database: Gene Ontology annotations
Description: The directed movement of the siderochrome enterobactin, a cyclic trimer of 2, 3 dihydroxybenzoylserine into, out of or within a cell, or between cells, by means of some agent such as a transporter or pore.
Identifier: GO:0042930
Synonyms: enterochelin transport
Parent terms: is a organic hydroxy compound transport; is a siderophore transport
Aspect: biological process
Evidence codes: IBA biological aspect of ancestor; IMP mutant phenotype

Genes annotated directly (2):
- pirA (outer membrane receptor FepA): involved in, IMP PMID:15899402
- pfeA (ferric enterobactin receptor): involved in, IMP PMID:8419284; IBA
